Gene class: Cell line expression cluster 46: Lymphoma - Humoral immune response
Species: Homo sapiens
Database: Human Protein Atlas

Genes (454):
IGHV2-70, PSMA8, TRIM42, RNF41, CFAP20DC, IZUMO4, SIT1, ENSG00000291312, UMODL1, DOCK8, FCHO1, FBXO41, CD27, PRKAR2B, CYFIP2, MCUB, GH1, IGKV2-28, ASZ1, AKNA, NLRP11, TRAJ57, RITA1, TTC21A, IL40,
NCR3, BCAS4, IGLV3-19, THAP9, STK17B, IGHG4, SLX4, RAPGEF5, CRYBA4, ADAM32, BCL6, STRBP, BEST3, MAPK10, CPNE5, KLRK1, SH2B2, ENSG00000285304, IGHV5-51, FSD2, NLRC3, LTB, KLRC4, PTPRC, FAM53B,
MAST3, IGKV6D-21, TRDV3, IGHV7-81, IGHV3OR16-13, EXOC3, PFKM, SGPP1, FAM241A, WEE1, ANKRD13A, CHMP7, MFHAS1, CNR1, TRAV9-2, PTPN22, PRDM15, FHIT, BANK1, IGKV5-2, RNF19B, SLC4A9, IGLV3-12, HLA-DMA, RAD17,
GPR82, MID1IP1, SMIM14, GIT2, PTPN6, GPER1, S1PR2, MBD2, GLYATL1B, IGKV6D-41, SLC9A5, GCSAM, RHOBTB2, TCF3, MS4A5, TRAJ18, PCED1B, ACY3, TXLNB, HLA-DMB, SERPINB9, SBK3, CCDC69, TNKS, ANKRD44,
ATP5IF1, ZBTB2, TCL1A, C8orf89, RRM2B, SUSD3, ARL14EP, EIF4A3, SYPL1, AFF3, MAST2, IGKJ5, IGHV3-21, RELL2, LPXN, C11orf97, ELF1, APOL5, CLEC2D, SWAP70, ABI3, POLM, SHLD1, MYO1E, ZFAND4,
LRRC25, IGLV8-61, GPR18, ARPC4-TTLL3, IGKV4-1, SLC43A1, IGLV6-57, LRBA, ZHX2, FCRL1, ENSG00000285947, BTNL9, ZNF385B, ZNF92, HEY2, BMP3, QTMAN, PYHIN1, CIBAR2, ARHGEF1, SORL1, C9orf57, PVRIG, S100Z, IGHV1-69D,
CD79A, ATOSA, IGHV3-53, FNDC8, IGHV3-74, IGHJ6, TIFA, ATP4A, KATNAL2, DAPP1, ZPBP2, BEND4, IPCEF1, RNF144B, ALDH5A1, FFAR1, PALD1, PLEKHF2, CXXC1, EPM2A, TAPT1, MTMR12, RASAL1, IGKV2D-29, PRDM10,
KCNMB4, OGG1, ENSG00000196826, POU2AF1, CAMP, CCDC7, PLCL2, TMED8, ASB13, RDM1, SNX22, WIPF1, IGLV3-1, CYBB, IGKV1-6, RSPH6A, BCL7A, MYADML2, LOC128031836, IGKJ2, BACH2, PDK3, GNGT2, IGHV7-4-1, MYO9A,
CXCR4, METAP2, ACSF3, GJA10, GMIP, SPRING1, STAP1, DRC10, MMP20, RMI2, N4BP3, MARF1, IL4R, C10orf143, POLH, FAM194C, TBC1D1, ALOX5, BFSP2, SLC9A7, HLA-E, IGHV3-11, IMP4, KCNMB2, IGKV2D-28,
MYLIP, PLEKHA2, MEIKIN, NFATC1, PTPN18, SPATA12, PAG1, GPR146, CCDC141, MTA3, KLHL6, HMGN1, HIP1R, BTG1, PEX5, CDHR3, ARHGAP44, DTX1, TAGAP, FCMR, DENND1C, IGLV7-46, ZFP36L1, RIPOR2, DNASE1,
KIAA0040, IGHV3-72, ENSG00000248993, IGLJ4, TAF4B, SEL1L3, ENTPD4, FCGR2B, KMT2D, HIC1, GRAPL, RNGTT, USP34, CAMK2D, NCOA3, IGLV10-54, P2RY8, VNN2, ELL3, HSF5, MAJIN, ESR2, INPP5D, SHISAL2A, FCRL4,
HRK, IGKV1D-8, EYA3, EAF2, FAM107B, PARN, TRANK1, KLRC3, RASGRP3, AFF2, ACYP2, POLD4, NAT16, MAP4K2, MT1B, PSD4, NIBAN3, HLA-DOB, IGHV3-33, BLK, PRKCD, PLCG2, KANK1, ZNF215, EPS15,
HLA-DOA, LPAR5, OVCH1, E2F2, IGHM, FDFT1, BCL6-AS1, ITGAE, EEFSEC, OR13A1, IGLV11-55, PRDM2, IFNLR1, FAM167A, IGLJ5, IGHV2-70D, BIK, GCHFR, EML6, PPP2R3B, E2F5, SIGLEC10, MYBL1, NEK8, GGA2,
USP6NL, ZAR1L, GDPD5, C1orf167, IGKV1-9, RIMS3, FOXO1, SHOC2, CD52, RALGPS2, TMEM243, SMAD1, SYNE1, GNA13, IGLV9-49, BPNT1, CD38, FAM81A, KBTBD8, MIXL1, HTR3A, IGLJ6, MAPRE2, SERPINA9, TRAJ33,
VAMP1, CUX2, MAP4K1, ZNF107, MAP2K1, IGHV4-59, AMFR, CRIP3, RGS13, GNAZ, RINL, FCRLA, GLRA3, IGKV1-8, PELI1, CD22, IGHV3-64, ENSG00000255641, BMP7, AC141272.1, GRAP, RUBCNL, AQP7B, SLC43A2, STIM2,
CD69, LSM10, TMEM131L, ZNF831, DEF8, IKBKE, USP2, LIMD2, DCK, ERFL, LOC728743, MEF2B, ACADM, RGSL1, MOB3A, HDAC1, CCDC112, DCAF12, RFTN1, SLAMF6, CACNA2D4, SYT17, IGHV5-10-1, RRAS2, TZMP1,
LPP, APOBEC3C, RGCC, IGLJ7, PIK3CG, FCRLB, CFAP53, RABGAP1L, SMIM20, SEPTIN9, IFT57, CD180, CCDC85A, IRF8, ADORA2A, DHFR, WWC3, CCM2, UBE2L5, ENSG00000278263, SLC35D1, CD79B, LMBR1L, DEFB105B, NLRP6,
UCP2, CYP39A1, PRM1, CRLF3, TEX44, GPR34, APBB1IP, IGLV4-69, AKIRIN2, IGKV2D-26, FOLR2, CORO1A, ZNF318, ITSN2, HS2ST1, EEPD1, ASB2, CDK14, NUGGC, HMCES, ABR, ETS1, ZBTB14, NLRP4, OGFRL1,
OVOL3, RNASEH2B, IGHV4-34, PRPSAP2
